ARHGEF7 (Homo sapiens): relations recorded in curated interaction databases

ARHGEF7 interacts with ACOX3 (BioGRID) [PMID 33961781]; ADAM15 (IntAct/BioGRID/HPRD) [PMID 16374509]; ADISSP (BioGRID) [PMID 33961781]; ARHGEF6 (BIND/IntAct/BioGRID/HPRD) [PMID 12499396, 15306850, 28514442, 32203420, 33961781, 35271311]; ATP5IF1 (BioGRID) [PMID 33961781]; BASP1 (BioGRID) [PMID 35831314]; CALM1 (BioGRID) [PMID 22588125]; CALM2 (BioGRID) [PMID 22588125]; CALM3 (BioGRID) [PMID 22588125]; CAMK4 (IntAct/BioGRID) [PMID 28514442, 33961781]; CASK (IntAct) [PMID 15975580]; CBL (IntAct/BioGRID) [PMID 12935897, 14505571, 16407834, 22588125, 23175185]; CBLB (IntAct/BioGRID/HPRD) [PMID 12935897, 16228008]; CCNF (BioGRID) [PMID 36114006]; CD244 (IntAct/DIP/HPRD) [PMID 16983070]; CDC42 (BIND/IntAct/DIP/BioGRID/HPRD) [PMID 14505571, 15649357, 16983070, 25150978, 31478661, 31871319]; CDK5RAP2 (IntAct) [PMID 35709258]; CENPQ (BioGRID) [PMID 33961781]; CERS2 (IntAct) [PMID 20195357]; DKC1 (BIND) [PMID 15649357]; DNPEP (BioGRID) [PMID 33961781]; E2F1 (BIND) [PMID 12808131]; EFTUD2 (BioGRID) [PMID 28515276]; EGFR (IntAct/BioGRID) [PMID 24658140, 25402006, 31980649]; EML4 (BioGRID) [PMID 35831314].
ARHGEF7 interacts with ERBIN (BioGRID) [PMID 15123239]; ERLIN1 (BioGRID) [PMID 32203420]; EXOC1 (IntAct/BioGRID) [PMID 28514442, 33961781]; FBXO28 (IntAct/BioGRID) [PMID 28514442, 33961781]; FBXW7 (BioGRID) [PMID 33658012]; FXR1 (IntAct/BioGRID) [PMID 21653829]; FXR2 (IntAct/BioGRID) [PMID 21653829]; GIT1 (IntAct/BioGRID/HPRD) [PMID 10428811, 10896954, 12473661, 15082779, 15182672, 16628223 and 9 more]; GIT2 (IntAct/BioGRID/HPRD) [PMID 10428811, 11157752, 12006652, 15212761, 16628223, 28514442 and 4 more]; GRB2 (IntAct/BioGRID) [PMID 21706016]; HDAC2 (BioGRID) [PMID 30737378]; HSPB1 (IntAct/BioGRID) [PMID 25277244]; HULC (BioGRID) [PMID 32572027]; HUWE1 (BioGRID) [PMID 35831314]; ICAM1 (IntAct/BioGRID) [PMID 28514442, 33961781]; IGBP1 (BioGRID) [PMID 29555726]; INAVA (IntAct/BioGRID) [PMID 28514442, 33961781]; ITCH (BioGRID) [PMID 17652093, 26613292, 28235806]; KDM2A (BioGRID) [PMID 26344197]; KLHL1 (BioGRID) [PMID 33961781]; KLHL2 (IntAct/BioGRID) [PMID 28514442, 33163274, 33961781]; KPNA1 (BioGRID) [PMID 33961781]; LATS1 (BioGRID) [PMID 32661924]; LPXN (IntAct/BioGRID) [PMID 28514442, 33961781]; LRRK2 (IntAct/BioGRID) [PMID 21048939, 25500533, 31046837].
ARHGEF7 interacts with MAPT (IntAct) [PMID 26269332, 35063084]; MAST1 (IntAct/BioGRID) [PMID 32707033]; MAX (BIND) [PMID 12808131]; MCM7 (IntAct) [PMID 23764002]; MED4 (IntAct/BioGRID) [PMID 25281560, 33961781]; MEOX2 (IntAct/BioGRID) [PMID 25416956]; MYC (BIND) [PMID 12808131]; MYL6B (BioGRID) [PMID 32203420]; NAA10 (IntAct) [PMID 21295525]; NCK1 (IntAct/BioGRID/HPRD) [PMID 10330411, 31980649, 33961781]; NCK2 (IntAct/BioGRID) [PMID 26186194, 28514442, 33961781, 35271311]; NCKIPSD (IntAct/BioGRID/HPRD) [PMID 14559906, 28514442, 33961781]; NHERF2 (BioGRID) [PMID 33961781]; NOX1 (BioGRID) [PMID 16329988]; NTRK1 (BioGRID) [PMID 25921289]; PAK1 (IntAct/BioGRID/HPRD) [PMID 11157752, 12006652, 16101281, 16407834, 16492808, 16628223 and 11 more]; PAK2 (IntAct/BioGRID/HPRD) [PMID 12226077, 16374509, 16787945, 26496610, 32203420, 33961781 and 1 more]; PAK3 (BioGRID/HPRD) [PMID 9726964, 35271311]; PFDN1 (BioGRID) [PMID 33961781]; POTEB3 (IntAct/BioGRID) [PMID 28514442]; PPM1E (BioGRID) [PMID 11864573]; PPM1F (BioGRID) [PMID 11864573]; PPP2R1A (IntAct/DIP) [PMID 25150978]; PRKCG (BioGRID) [PMID 29167402]; PRKD2 (BioGRID) [PMID 30652415].
ARHGEF7 interacts with PRKN (BioGRID) [PMID 35509820]; PRRG4 (IntAct/BioGRID) [PMID 23873930]; PSMB6 (IntAct/BioGRID) [PMID 32203420]; PXN (IntAct/BioGRID/HPRD) [PMID 10330411, 12006652, 31980649, 34079125, 35271311, 35831314]; PYGM (BioGRID) [PMID 33961781]; RAC1 (IntAct/DIP/BioGRID/HPRD) [PMID 14557270, 15306850, 16492808, 19961560, 24792722, 25150978 and 1 more]; RAC2 (BioGRID) [PMID 31871319]; RAC3 (BioGRID) [PMID 31871319]; REPS1 (BioGRID) [PMID 35271311]; RFX1 (BioGRID) [PMID 33961781]; RHOJ (BioGRID) [PMID 31871319]; RHOQ (BioGRID) [PMID 31871319]; RHOU (BioGRID) [PMID 31871319]; RHOV (BioGRID) [PMID 31871319]; RIGI (BioGRID) [PMID 32513696]; SCRIB (IntAct/BioGRID/HPRD) [PMID 15182672, 15975580, 19041750, 19555689, 21132015, 24550280 and 4 more]; SH2D1A (IntAct/DIP/HPRD) [PMID 16983070, 25416956]; SHANK1 (BioGRID/HPRD) [PMID 12626503]; SHANK2 (BioGRID/HPRD) [PMID 12626503, 32661924]; SHANK3 (IntAct/BioGRID) [PMID 12626503, 21653829]; SKP1 (IntAct/BioGRID) [PMID 27705803, 33961781]; SLC33A1 (IntAct/BioGRID) [PMID 26496610]; SMAD1 (BIND) [PMID 15761153]; SMAD2 (BIND) [PMID 15761153]; SMAD3 (BIND/IntAct) [PMID 15761153, 18729074].
ARHGEF7 interacts with SMAD4 (BIND) [PMID 15761153]; SMARCC1 (BioGRID) [PMID 35831314]; SMARCC2 (BioGRID) [PMID 35831314]; SMURF1 (BIND) [PMID 15761153]; SNRPF (IntAct/BioGRID) [PMID 32203420]; SNX27 (BioGRID) [PMID 31541095, 34315543]; SRGAP1 (IntAct/DIP) [PMID 25150978]; SYNC (IntAct/BioGRID) [PMID 28514442, 33961781]; TAF1 (BIND) [PMID 12808131]; TAX1BP3 (BioGRID) [PMID 33961781]; TGFBR2 (BIND/HPRD) [PMID 15761153]; TIMM13 (IntAct/BioGRID) [PMID 32203420]; TMEM154 (BioGRID) [PMID 33961781]; TPP2 (BioGRID) [PMID 33961781]; TPR (BioGRID) [PMID 35831314]; TRAPPC2L (BioGRID) [PMID 33961781]; TRAPPC4 (BioGRID) [PMID 33961781]; TRIM67 (BioGRID) [PMID 36215168]; TRIO (BioGRID) [PMID 32203420]; TUBB3 (BioGRID/HPRD) [PMID 16169070]; TUBB4A (IntAct) [PMID 16169070]; VHL (BioGRID) [PMID 35205757]; VIRMA (BioGRID) [PMID 29507755]; WAS (HPRD) [PMID 14559906]; WASF2 (HPRD) [PMID 11864573].
ARHGEF7 interacts with YWHAE (BioGRID) [PMID 35271311]; YWHAG (IntAct/BioGRID/HPRD) [PMID 15324660, 17353931, 28514442, 33961781, 35271311]; YWHAH (IntAct/BioGRID) [PMID 28514442, 33961781, 35271311]; ZBTB33 (IntAct/BioGRID) [PMID 32203420]; ZNHIT1 (BioGRID) [PMID 33961781]; ZRANB1 (BioGRID) [PMID 35944360]; ZYX (BioGRID) [PMID 32203420].
ARHGEF7 is in a complex with GIT1 (CORUM) [PMID 15182672, 16944954, 18716323, 22179838]; GIT2 (CORUM) [PMID 11157752]; PAK1 (CORUM) [PMID 11157752, 16944954, 18716323, 22179838]; PXN (CORUM) [PMID 16944954]; SCRIB (CORUM) [PMID 15182672, 18716323, 22179838].